microRNA set: GO0002755 myd88 dependent toll like receptor signaling pathway
Species: Homo sapiens
Database: miEAA, miRWalk GO mature

microRNAs (141):
- hsa-let-7a-5p
- hsa-let-7b-5p
- hsa-let-7c-5p
- hsa-let-7f-5p
- hsa-let-7g-5p
- hsa-let-7i
- hsa-let-7i-5p
- hsa-miR-1-3p
- hsa-miR-100-5p
- hsa-miR-101-3p
- hsa-miR-103a-3p
- hsa-miR-105-5p
- hsa-miR-106a-5p
- hsa-miR-106b-5p
- hsa-miR-10a-5p
- hsa-miR-122-5p
- hsa-miR-1226-3p
- hsa-miR-1226-5p
- hsa-miR-1229-3p
- hsa-miR-124-3p
- hsa-miR-125a-5p
- hsa-miR-125b-5p
- hsa-miR-128-3p
- hsa-miR-1287-5p
- hsa-miR-1296-5p
- hsa-miR-132-3p
- hsa-miR-139-5p
- hsa-miR-140-3p
- hsa-miR-141-3p
- hsa-miR-143-3p
- hsa-miR-145-5p
- hsa-miR-146a-5p
- hsa-miR-146b-5p
- hsa-miR-148a-3p
- hsa-miR-148b-5p
- hsa-miR-149-5p
- hsa-miR-151a-3p
- hsa-miR-151a-5p
- hsa-miR-155-3p
- hsa-miR-155-5p
- hsa-miR-15a-5p
- hsa-miR-15b-5p
- hsa-miR-16-5p
- hsa-miR-17-5p
- hsa-miR-181a-5p
- hsa-miR-181b-5p
- hsa-miR-182-5p
- hsa-miR-185-5p
- hsa-miR-186-5p
- hsa-miR-18a-3p
- hsa-miR-18a-5p
- hsa-miR-192-5p
- hsa-miR-193b-3p
- hsa-miR-195-5p
- hsa-miR-196a-5p
- hsa-miR-197-3p
- hsa-miR-199a-3p
- hsa-miR-199a-5p
- hsa-miR-19a-3p
- hsa-miR-19b-3p
- hsa-miR-200a-3p
- hsa-miR-200b-3p
- hsa-miR-200c-3p
- hsa-miR-203a-3p
- hsa-miR-20a-5p
- hsa-miR-21-5p
- hsa-miR-210-3p
- hsa-miR-214-3p
- hsa-miR-215-5p
- hsa-miR-218-5p
- hsa-miR-221-3p
- hsa-miR-222-3p
- hsa-miR-223-3p
- hsa-miR-23a-5p
- hsa-miR-23b-3p
- hsa-miR-24-3p
- hsa-miR-25-3p
- hsa-miR-26a-5p
- hsa-miR-26b-5p
- hsa-miR-27a-3p
- hsa-miR-27b-3p
- hsa-miR-28-5p
- hsa-miR-296-3p
- hsa-miR-29a-3p
- hsa-miR-29b-3p
- hsa-miR-29c-3p
- hsa-miR-30a-3p
- hsa-miR-30a-5p
- hsa-miR-30b-5p
- hsa-miR-30c-5p
- hsa-miR-30d-5p
- hsa-miR-30e-3p
- hsa-miR-30e-5p
- hsa-miR-31-5p
- hsa-miR-320a-3p
- hsa-miR-320b
- hsa-miR-324-3p
- hsa-miR-324-5p
- hsa-miR-328-3p
- hsa-miR-330-5p
- hsa-miR-331-3p
- hsa-miR-335-5p
- hsa-miR-33a-5p
- hsa-miR-340-5p
- hsa-miR-342-3p
- hsa-miR-346
- hsa-miR-34a-5p
- hsa-miR-34b-5p
- hsa-miR-361-5p
- hsa-miR-373-3p
- hsa-miR-374b-5p
- hsa-miR-375-3p
- hsa-miR-378a-3p
- hsa-miR-421
- hsa-miR-423-3p
- hsa-miR-423-5p
- hsa-miR-424-5p
- hsa-miR-425-5p
- hsa-miR-483-5p
- hsa-miR-484
- hsa-miR-497-5p
- hsa-miR-503-5p
- hsa-miR-590-3p
- hsa-miR-615-3p
- hsa-miR-663a
- hsa-miR-7-5p
- hsa-miR-744-5p
- hsa-miR-760
- hsa-miR-766-3p
- hsa-miR-769-3p
- hsa-miR-769-5p
- hsa-miR-877-5p
- hsa-miR-9-5p
- hsa-miR-92a-1-5p
- hsa-miR-92a-3p
- hsa-miR-92b-3p
- hsa-miR-93-3p
- hsa-miR-93-5p
- hsa-miR-96-5p
- hsa-miR-98-5p
- hsa-miR-99a-5p
